# ZNF10

Organism: Homo sapiens
Source: Harmonizome dataset MSigDB Cancer Gene Co-expression Modules
Set type: co-expressed gene
Association: gene-gene associations by co-expression of genes across collections of microarray samples
Measurement: gene expression by microarray or RNA-seq

zinc finger protein 10. The protein encoded by this gene contains a C2H2 zinc finger, and has been shown to function as a transcriptional repressor. The Kruppel-associated box (KRAB) domain of this protein is found to be responsible for its transcriptional repression activity. RING finger containing protein TIF1 was reported to interact with the KRAB domain, and may serve as a mediator for the repression activity of this protein. [provided by RefSeq, Jul 2008] (NCBI Entrez Gene Database, 7556)

Genes (54):
- AKAP5 (A-kinase anchoring protein 5)
- AKR1D1 (aldo-keto reductase family 1 member D1)
- ANGPTL7 (angiopoietin like 7)
- AP4E1 (adaptor related protein complex 4 subunit epsilon 1)
- ART3 (ADP-ribosyltransferase 3 (inactive))
- ASTN1 (astrotactin 1)
- ATRNL1 (attractin like 1)
- BAAT (bile acid-CoA:amino acid N-acyltransferase)
- BCLAF3 (BCLAF1 and THRAP3 family member 3)
- CASQ2 (calsequestrin 2)
- CHRNA3 (cholinergic receptor nicotinic alpha 3 subunit)
- COCH (cochlin)
- CRISP1 (cysteine rich secretory protein 1)
- CUL3 (cullin 3)
- DCAF4 (DDB1 and CUL4 associated factor 4)
- DCC (DCC netrin 1 receptor)
- DFFB (DNA fragmentation factor subunit beta)
- DIO1 (iodothyronine deiodinase 1)
- DMP1 (dentin matrix acidic phosphoprotein 1)
- DZIP1 (DAZ interacting zinc finger protein 1)
- GK2 (glycerol kinase 2)
- GRM8 (glutamate metabotropic receptor 8)
- HCG4 (HLA complex group 4)
- HDAC9 (histone deacetylase 9)
- IFNA4 (interferon alpha 4)
- IREB2 (iron responsive element binding protein 2)
- LCT (lactase)
- LRRTM2 (leucine rich repeat transmembrane neuronal 2)
- MPPED2 (metallophosphoesterase domain containing 2)
- MTRF1L (mitochondrial translation release factor 1 like)
- NALF2 (NALCN channel auxiliary factor 2)
- NELL1 (neural EGFL like 1)
- OPHN1 (oligophrenin 1)
- ORC4 (origin recognition complex subunit 4)
- RBM17 (RNA binding motif protein 17)
- RFPL1S (RFPL1 antisense RNA 1)
- RFPL3S (RFPL3 antisense)
- RPGRIP1 (RPGR interacting protein 1)
- RPGRIP1L (RPGRIP1 like)
- SMG7-AS1 (SMG7 antisense RNA 1)
- SMYD2 (SET and MYND domain containing 2)
- ST8SIA4 (ST8 alpha-N-acetyl-neuraminide alpha-2,8-sialyltransferase 4)
- TBC1D12 (TBC1 domain family member 12)
- TBC1D31 (TBC1 domain family member 31)
- TPH1 (tryptophan hydroxylase 1)
- TTTY15 (testis expressed transcript, Y-linked 15)
- UGT2B4 (UDP glucuronosyltransferase family 2 member B4)
- VPS41 (VPS41 subunit of HOPS complex)
- WIPF1 (WAS/WASL interacting protein family member 1)
- ZBTB25 (zinc finger and BTB domain containing 25)
- ZNF10 (zinc finger protein 10)
- ZNF154 (zinc finger protein 154)
- ZNF177 (zinc finger protein 177)
- ZNF264 (zinc finger protein 264)

Link: http://www.broadinstitute.org/gsea/msigdb/cards/MORF_ZNF10
